Organism: Mus musculus
Source: Mouse Genome Informatics, Mammalian Phenotype annotations of single-gene genotypes

Genes whose perturbation gives this phenotype (4):
- Kat8 (K(lysine) acetyltransferase 8): Kat8<tm1.1Avo>/Kat8<tm1.1Avo> PMID:18541669
- Klf5 (Kruppel-like transcription factor 5): Klf5<Gt(XB751)Byg>/Klf5<Gt(XB751)Byg> PMID:20980403; Klf5<tm1.1Jwel>/Klf5<tm1.1Jwel> PMID:20980403
- Mmachc (methylmalonic aciduria cblC type, with homocystinuria): Mmachc<Gt(AZ0348)Wtsi>/Mmachc<Gt(AZ0348)Wtsi> PMID:24889031
- Ptpn11 (protein tyrosine phosphatase, non-receptor type 11): Ptpn11<tm5Bgn>/Ptpn11<tm5Bgn> PMID:16516835

Phenotype: decreased trophectoderm cell proliferation
decrease in the expansion rate of a trophectoderm cell population by cell division
Identifier: MP:0012117
Synonyms: decreased trophectodermal cell proliferation; reduced trophectoderm cell proliferation; reduced trophectodermal cell proliferation
Parent terms: is a decreased cell proliferation; is a abnormal trophectoderm cell proliferation
